# cerebellar ataxia, impaired intellectual development, and dysequilibrium syndrome 2

Organism: Rattus norvegicus
Source: Alliance of Genome Resources disease annotations
Evidence codes: IEA electronic annotation

A cerebellar ataxia, impaired intellectual development, and dysequilibrium syndrome that has material basis in homozygous mutation in the WDR81 gene on chromosome 17p13.3.

Associated genes (1):
- Wdr81 (WD repeat domain 81): implicated via orthology, IEA based on WDR81 (Hsa)

Identifier: DOID:0070557
Synonyms: CAMRQ2; CAMRQ syndrome 2; cerebellar ataxia and mental retardation with or without quadrupedal locomotion 2; CEREBELLAR ATAXIA, INTELLECTUAL DISABILITY, AND DYSEQUILIBRIUM SYNDROME 2; cerebellar ataxia, mental retardation, and disequilibrium syndrome 2; cerebellar ataxia, mental retardation, and dysequilibrium syndrome 2
Parent terms: is a cerebellar ataxia, impaired intellectual development, and dysequilibrium syndrome
